Organism: Homo sapiens
Source: DISEASES (Jensen lab), knowledge channel; confidence from 1 to 5

Genes annotated directly (2):
- SMARCA4 (SWI/SNF related BAF chromatin remodeling complex subunit ATPase 4): confidence 5, MedlinePlus
- SMARCB1 (SWI/SNF related BAF chromatin remodeling complex subunit B1): confidence 5, MedlinePlus

Term: ICD10:C72
